Disease: oculogastrointestinal-neurodevelopmental syndrome
Species: Homo sapiens
Database: GenCC gene-disease validity submissions
Identifier: MONDO:0036189

Genes (1):
- CAPN15 (calpain 15): strong (autosomal recessive, Labcorp Genetics (formerly Invitae)) PMID:32885237 PMID:33410501; strong (autosomal recessive, G2P) PMID:32885237 PMID:33410501; supportive (autosomal recessive, Orphanet) PMID:32885237
